Organism: Arabidopsis thaliana
Source: Gene Ontology annotations
Aspect: molecular function
Evidence codes: IBA biological aspect of ancestor

Genes annotated directly (1):
- ABCD1 (peroxisomal ABC transporter 1): enables, IBA

GO term: long-chain fatty acid transmembrane transporter activity
Enables the transfer of a long-chain fatty acid from one side of a membrane to the other. A long-chain fatty acid has an aliphatic tail containing 13 to 22 carbons.
Identifier: GO:0005324
Parent terms: is a fatty acid transmembrane transporter activity
